Organism: Mus musculus
Source: Gene Ontology annotations
Aspect: molecular function
Further genes annotated only to more specific terms: 918
Evidence codes: IDA direct assay; IEA electronic annotation; IGI genetic interaction; IMP mutant phenotype; IPI physical interaction; ISA sequence alignment; ISO sequence orthology; ISS sequence or structural similarity; TAS traceable author statement

Genes annotated directly (18):
- Actn2 (actinin alpha 2): enables, IDA PMID:10391924; IEA; ISO
- Ank3 (ankyrin 3, epithelial): enables, ISS; ISO
- B4galt1 (UDP-Gal:betaGlcNAc beta 1,4- galactosyltransferase, polypeptide 1): enables, IDA PMID:7641815; IDA PMID:8134355
- Cdh1 (cadherin 1): enables, IMP PMID:2519616
- Cdk5r1 (cyclin dependent kinase 5, regulatory subunit 1): enables, TAS PMID:12496365
- Cdk5r2 (cyclin dependent kinase 5, regulatory subunit 2): enables, TAS PMID:12496365
- Coro1a (coronin, actin binding protein 1A): enables, IMP PMID:15800061
- Diaph3 (diaphanous related formin 3): enables, IDA PMID:16556604
- Gabarapl1 (GABA type A receptor associated protein like 1): enables, ISA PMID:11414770
- Gphn (gephyrin): enables, TAS PMID:10531433
- Krt10 (keratin 10): enables, IGI with Krt2 (occurs in keratinocyte; occurs in pinna) PMID:24751727; IGI with Krt2 (occurs in keratinocyte; occurs in epidermis suprabasal layer) PMID:24751727
- Krt2 (keratin 2): enables, IMP PMID:24751727
- Map3k1 (mitogen-activated protein kinase kinase kinase 1): enables, IDA PMID:25224220
- Pacsin1 (protein kinase C and casein kinase substrate in neurons 1): enables, IDA PMID:11082044
- Pacsin2 (protein kinase C and casein kinase substrate in neurons 2): enables, IDA PMID:11082044
- Pacsin3 (protein kinase C and casein kinase substrate in neurons 3): enables, IDA PMID:11082044
- Pdlim3 (PDZ and LIM domain 3): enables, IPI with Actn1 (has input Actn1) PMID:11329061
- Tor1a (torsin family 1, member A (torsin A)): enables, IPI with Vim PMID:18827015; IPI with Plec PMID:18827015; IEA; ISO

Genes annotated directly: enables, ISO (17):
Nebl, Cdk5, Capn1, Dusp3, Palld, Abcg2, Aldoa, Pick1, Dyrk1a, Slc8a1, Coro1b, Actr2, Dbn1, Gria2, Tpm1, Wasl, Capn10

Genes annotated directly: enables, IEA; ISO (12):
- Aldob (aldolase B, fructose-bisphosphate)
- Ldb3 (LIM domain binding 3)
- Lin7c (lin-7 homolog C, crumbs cell polarity complex component)
- Des (desmin)
- Mylip (myosin regulatory light chain interacting protein)
- Flnc (filamin C, gamma)
- Tor1aip1 (torsin A interacting protein 1)
- Pkd2 (polycystin 2, transient receptor potential cation channel)
- Aldoc (aldolase C, fructose-bisphosphate)
- Fabp3 (fatty acid binding protein 3, muscle and heart)
- Mypn (myopalladin)
- Pkd2l1 (polycystic kidney disease 2-like 1)

Genes annotated directly: enables, IEA (31):
Ezr Ptpn4 Tnnc1 Epb41l4b Frmd5 Epb41 Spef1 Farp1 Lsp1 Msn Epb41l5 Map1a Ctnna1 Slc4a1 Cald1 Anxa2 Epb41l4a Kif3a Ptpn3 Farp2 Map1b Rdx Nf2 Ttn Myh14
Frmd3 Epb41l1 Epb41l3 Myo19 Map1s Epb41l2

Genes annotated directly: enables, ISO; IEA (5):
Capn2, Crk, Cryab, Dlg5, Plec

GO term: cytoskeletal protein binding
Binding to a protein component of a cytoskeleton (actin, microtubule, or intermediate filament cytoskeleton).
Identifier: GO:0008092
Parent terms: is a protein binding
Child terms with annotated genes: actin binding (407); cytoskeletal regulatory protein binding (4); tropomyosin binding (14); tubulin binding (399); myosin binding (78); vinculin binding (13); kinesin binding (52); troponin C binding (5); ankyrin binding (23); spectrin binding (33); filamin binding (16); troponin I binding (4); troponin T binding (4); titin binding (12); telethonin binding (5); dynactin binding (12); actinin binding (41); tau protein binding (23); FATZ binding (3); talin binding (2)
